Curated Gene Ontology annotations of one organism
Evidence codes: EXP inferred from experiment; IDA direct assay; IMP mutant phenotype

type IV pilus assembly (biological process, GO:0043683)
- pilY1 (Type IV pilus biogenesis factor PilY1): involved in, IMP PMID:20080557; involved in, IMP PMID:8899718

type IV pilus-dependent motility (biological process, GO:0043107)
- pilY1: involved in, IMP PMID:20080557; involved in, IMP PMID:8899718

calcium ion binding (molecular function, GO:0005509)
- pilY1: enables, IDA PMID:20080557

membrane (cellular component, GO:0016020)
- pilY1: located in, IDA PMID:8899718

pilus (cellular component, GO:0009289)
- pilY1: located in, EXP PMID:20080557

type IV pilus (cellular component, GO:0044096)
- pilY1: located in, IDA PMID:8899718; located in, IMP PMID:20080557

Organism: Pseudomonas aeruginosa PAK
